Organism: Homo sapiens
Source: ChEA3, Enrichr query co-occurrence library
Content: the 300 genes that most often appear with the factor in gene lists submitted for enrichment analysis

Co-occurring genes (299):
MRTFA, LPAR1, CDH19, NCAM1, PLPPR3, NRXN1, CHD6, EGR1, DLEC1, RELN, LHFPL3, ZEB2, TENM2, CACNA1A, PXDN, GAS7, KCNMA1, CTNNA2, LRP1B, CREB5, TENM4, EDIL3, TSHZ3, METAP2, OPCML,
SPOCK1, DPYSL2, GRIK5, PDZRN3, KIF26B, EBF1, ROBO2, FGFR1, EDNRB, CADPS2, NTM, EPHB1, CDH4, GPM6A, NTRK2, MAP1B, CNTNAP2, EBF3, SORCS1, PTPRD, DCLK1, IGFBP5, PDE1C, CADPS, NEGR1,
FMN2, NPPC, CNTN2, SFRP1, DNER, PRDM16, CUX2, ZBTB16, ZNF423, ANK2, PLP1, PCDH9, ENPP2, PTPRZ1, SDK1, SLIT2, NRCAM, MN1, ANK3, SORCS2, FAT4, ADGRL3, NRXN3, LSAMP, FGF12,
EPHA3, PTPRN2, SYT1, SHANK2, ZFHX3, SOX9, HDAC9, DACH1, RBFOX1, COL5A1, ASTN1, SORBS2, GRID1, PCDH7, BHLHE40, SLIT1, CELSR1, LRIG1, PLXNA2, ADGRB3, GRIK3, TSHZ2, ZFHX4, FOS, SPOCK3,
ADGRV1, SEMA6D, NLGN1, NRN1, FGFR2, MYT1L, CTNND2, CSMD1, NCKAP5, NPAS3, PRKG1, NRXN2, CXXC1, HOOK2, DAAM2, PTP4A3, FZD9, SOX5, CNTN4, VCAN, PRKCB, HHAT, PTPRT, PLXNA4, CELF2,
MAF, RORA, ST18, MEF2C, PDE10A, NFASC, DCC, CELF4, OLFM1, NFIA, PREX1, TMEM132C, AUTS2, CDH11, SALL1, NR2F1, CCN2, SLC35F1, MPP2, CACNA2D3, SGK1, EGR3, DPYSL3, TRIM2, BACH2,
CXCL10, DYSF, PCDHB16, RYR2, CDH2, KIF5C, LRP2, TNC, ANK1, ANKS1B, MEIS1, DACT1, TGFB2, DUSP4, AKAP6, DLGAP2, TENM1, ASPA, CORO2B, MATN2, PLCL1, DPP6, PRIMA1, CNTN1, SERPINB8,
PROX1, ELAVL2, PDGFRA, ADARB2, NRG3, BDNF, SETBP1, THSD7A, SOX11, HECW1, GFRA1, DDR2, NCALD, ALCAM, GLI2, MPPED2, MEIS2, CYP26B1, CACNA1C, BCL11B, ZFPM2, OCA2, PDE4D, SMIM29, ZNF521,
SOX6, ABTB3, NAV3, ADCY1, FLRT2, PPP2R2B, CHST8, NCOA3, SULF2, BMP7, LAMA2, CSMD3, ERBB4, CLSTN2, TOX, CNTN3, NFIX, AURKB, FBN2, SEMA5A, SLITRK5, EYA1, NR4A2, RUNX1T1, EPHA5,
CPAMD8, ELMO1, ZNF608, CDH23, XKR4, CADM1, PPFIA2, LRRC4C, SLCO3A1, ETV1, NELL2, MAFB, BCL11A, SDK2, GRIN2A, ATRNL1, SYNE3, TNS1, KCNB1, GAD1, GASK1B, PCSK6, MCF2L, VAT1L, PIK3R1,
SOX8, ZNF804A, ATP2B4, CXCR4, RYR3, ID4, SLC8A1, LGALSL, SYNM, NRG1, KIF1A, CHN2, GPR37, GNAO1, CDH13, COBL, SEMA6A, ESRRG, FREM2, PDK4, COL4A2, DDX11, PKNOX2, SNAP91, NTN1,
AFF3, NELL1, SORL1, GRIA1, FST, THBS2, PRUNE2, RORB, CACNA1B, HHIP, LMX1B, STMN2, FAM135B, MEGF10, CA10, RIMS1, NRP1, ADAMTS2, RTN1, PCDH8, ADGRB1, LZTS1, TMTC2, DAB1

Transcription factor: ZNF536 (zinc finger protein 536)
